# increased level of X-shaped replication intermediates

Organism: Schizosaccharomyces pombe
Source: PomBase single-locus phenotype annotations

A cell phenotype in which the level of X-shaped DNA replication intermediates is greater than normal. X-shaped intermediates may be formed by replication forks moving bidirectionally from outside the region, or by the increased formation or persistence of Holliday junctions or similar recombination intermediates.

Genes whose perturbation gives this phenotype (1):
- pol1 (DNA-directed DNA polymerase alpha catalytic subunit POL1): swi7-1 (amino_acid_mutation, Not assayed or wild type, gel electrophoresis) PMID:23071723

Identifier: FYPO:0006439
Synonyms: increased level of X-shaped DNA replication intermediates; increased level of X-shaped replication intermediates during vegetative growth
Parent terms: is a abnormal vegetative cell phenotype
